Phenotype: Prominent nasal tip
Species: Homo sapiens
Database: Human Phenotype Ontology gene annotations
Identifier: HP:0005274
Synonyms: Large nasal tip; Large tip of nose; Prominent tip of nose; Pronounced nasal tip; Pronounced tip of nose
Parent terms: is a Abnormal nasal tip morphology

Genes with this phenotype in their diseases (36):
- CSGALNACT1 (chondroitin sulfate N-acetylgalactosaminyltransferase 1): skeletal dysplasia, mild, with joint laxity and advanced bone age (OMIM:618870, 2/2)
- WDR26 (WD repeat domain 26): Intellectual disability-seizures-abnormal gait-facial dysmorphism syndrome (ORPHA:513456, frequent)
- PGM2L1 (phosphoglucomutase 2 like 1): neurodevelopmental disorder with hypotonia, dysmorphic facies, and skin abnormalities (OMIM:620191, 1/4)
- PDE4D (phosphodiesterase 4D): PDE4D haploinsufficiency syndrome (ORPHA:439822, occasional)
- MADD (MAP kinase activating death domain): deeah syndrome (OMIM:619004, 1/12)
- PPFIA3 (PPFI scaffold protein A3): PPFIA3-related neurodevelopmental disorder (OMIM:621122, 1/3)
- PPP3CA (protein phosphatase 3 catalytic subunit alpha): developmental and epileptic encephalopathy 91 (OMIM:617711, 1/6)
- FLNA (filamin A): Melnick-Needles syndrome (OMIM:309350, 1/1)
- PRKACB (protein kinase cAMP-activated catalytic subunit beta): cardioacrofacial dysplasia 2 (OMIM:619143, 1/4)
- OBSL1 (obscurin like cytoskeletal adaptor 1): 3M syndrome 2 (OMIM:612921, 2/2)
- KCNJ6 (potassium inwardly rectifying channel subfamily J member 6): Keppen-Lubinsky syndrome (ORPHA:435628, frequent)
- SC5D (sterol-C5-desaturase): lathosterolosis (OMIM:607330, 1/1)
- ZNF462 (zinc finger protein 462): Weiss-Kruszka Syndrome (ORPHA:502430, frequent)
- ASNS (asparagine synthetase (glutamine-hydrolyzing)): congenital microcephaly - severe encephalopathy - progressive cerebral atrophy syndrome (OMIM:615574, 2/2)
- ATXN7L3 (ataxin 7 like 3): Harel-Tora neurodevelopmental syndrome (OMIM:621377, 1/9)
- SYT1 (synaptotagmin 1): Infantile hypotonia-oculomotor anomalies-hyperkinetic movements-developmental delay syndrome (ORPHA:522077, occasional); infantile hypotonia-oculomotor anomalies-hyperkinetic movements-developmental delay syndrome (OMIM:618218)
- MED25 (mediator complex subunit 25): Basel-Vanagaite-Smirin-Yosef syndrome (ORPHA:464738, frequent)
- XPO1 (exportin 1): 2p15p16.1 microdeletion syndrome (ORPHA:261349, frequent)
- BCL11A (BCL11 transcription factor A): 2p15p16.1 microdeletion syndrome (ORPHA:261349, frequent); Dias-Logan syndrome (OMIM:617101, 4/8)
- RFX7 (regulatory factor X7): intellectual developmental disorder, autosomal dominant 71, with behavioral abnormalities (OMIM:620330, 1/14)
- SPEN (spen family transcriptional repressor): Radio-Tartaglia syndrome (OMIM:619312, 4/32)
- DPYD (dihydropyrimidine dehydrogenase): Dihydropyrimidine dehydrogenase deficiency (ORPHA:1675, occasional)
- FLCN (folliculin): Potocki-Lupski syndrome (OMIM:610883)
- CHRNA7 (cholinergic receptor nicotinic alpha 7 subunit): 15q13.3 microdeletion syndrome (ORPHA:199318, occasional)
- MARK2 (microtubule affinity regulating kinase 2): autosomal dominant intellectual developmental disorder 76 (OMIM:621285, 1/10)
- RAI1 (retinoic acid induced 1): Potocki-Lupski syndrome (OMIM:610883)
- CASP2 (caspase 2): intellectual developmental disorder, autosomal recessive 80, with variant lissencephaly (OMIM:620653, 1/3)
- AUTS2 (activator of transcription and developmental regulator AUTS2): autism spectrum disorder due to AUTS2 deficiency (OMIM:615834, 7/23); Autism spectrum disorder due to AUTS2 deficiency (ORPHA:352490, occasional)
- CHD5 (chromodomain helicase DNA binding protein 5): parenti-mignot neurodevelopmental syndrome (OMIM:619873, 3/16)
- REL (REL proto-oncogene, NF-kB subunit): 2p15p16.1 microdeletion syndrome (ORPHA:261349, frequent)
- PCGF2 (polycomb group ring finger 2): turnpenny-fry syndrome (OMIM:618371, 10/13)
- KDM2B (lysine demethylase 2B): neurodevelopmental disorder with congenital cardiac defects and variable renal and ocular abnormalities (OMIM:621474, 1/1)
- BICRA (BRD4 interacting chromatin remodeling complex associated protein): Coffin-Siris syndrome 12 (OMIM:619325, 7/12)
- PAX3 (paired box 3): Waardenburg syndrome type 3 (OMIM:148820, 1/1)
- ZEB2 (zinc finger E-box binding homeobox 2): Mowat-Wilson syndrome (OMIM:235730)
- CCDC8 (coiled-coil domain containing 8 subunit of 3M complex): 3M syndrome 3 (OMIM:614205, 6/6)
